# GO0060088 auditory receptor cell stereocilium organization

Organism: Mus musculus
Source: miEAA, miRWalk GO mature

microRNAs (7):
mmu-let-7b-5p, mmu-miR-7b-5p, mmu-miR-190a-5p, mmu-miR-223-3p, mmu-miR-19b-3p, mmu-miR-181a-5p, mmu-miR-301b-3p
